Organism: Homo sapiens
Source: Probes & Drugs

Targets (5):
- FOLR1 (folate receptor alpha): cellular pActivity 9.42
- FOLR2 (folate receptor beta): cellular pActivity 8.64
- GART (phosphoribosylglycinamide formyltransferase, phosphoribosylglycinamide synthetase, phosphoribosylaminoimidazole synthetase): biochemical pActivity 7.17; cellular pActivity 8.7
- SLC19A1 (solute carrier family 19 member 1): cellular pActivity 6.97
- SLC46A1 (solute carrier family 46 member 1): cellular pActivity 6.87

Compound: AGF-94
